response to calcium ion
Candida tropicalis MYA-3404, Gene Ontology annotations

Any process that results in a change in state or activity of a cell or an organism (in terms of movement, secretion, enzyme production, gene expression, etc.) as a result of a calcium ion stimulus.

Identifier: GO:0051592
Synonyms: response to Ca2+ ion
Parent terms: is a response to metal ion
Child terms with annotated genes: cellular response to calcium ion (2)
Aspect: biological process
Evidence codes: IEA electronic annotation

Genes annotated directly (1):
- CNB1 (calcineurin regulatory subunit B): acts upstream of or within, IEA

Further genes annotated to more specific terms (2):
PHR1, CRZ1
